# Acute myocardial infarction

Organism: Homo sapiens
Source: DisGeNET, all sources
Class: Disease or Syndrome

Score 0.1 to 0.3 (27):
- CASP3 (caspase 3)
- SERPING1 (serpin family G member 1)
- GSK3B (glycogen synthase kinase 3 beta)
- CASP7 (caspase 7)
- AGT (angiotensinogen)
- AGTR1 (angiotensin II receptor type 1)
- AVP (arginine vasopressin)
- CRP (C-reactive protein)
- CYP2C19 (cytochrome P450 family 2 subfamily C member 19)
- ACE (angiotensin I converting enzyme)
- IL1B (interleukin 1 beta)
- IL6 (interleukin 6)
- MB (myoglobin)
- MMP9 (matrix metallopeptidase 9)
- MTHFR (methylenetetrahydrofolate reductase)
- NOS3 (nitric oxide synthase 3)
- SERPINE1 (serpin family E member 1)
- SERPINA5 (serpin family A member 5)
- TLR4 (toll like receptor 4)
- TNF (tumor necrosis factor)
- TNNI3 (troponin I3, cardiac type)
- VEGFA (vascular endothelial growth factor A)
- P2RY12 (purinergic receptor P2Y12)
- FSD1 (fibronectin type III and SPRY domain containing 1)
- FSD1L (fibronectin type III and SPRY domain containing 1 like)
- NLRP3 (NLR family pyrin domain containing 3)
- MIR499A (microRNA 499a)

Score below 0.1, mostly text-mined (739):
FABP3, IL17A, BCL2, CD14, PLAT, REN, CXCL12, CXCR4, ADIPOQ, GDF15, HP, IL1A, LPA, MMP2, MMP3, PTX3, CCL2, TGFB1, TLR2, ANGPT1, APOA1, GCG, HIF1A, HMGB1, IL10,
LGALS3, SCN5A, SELP, VWF, IL33, MIR122, MIR150, MIR21, MIR208B, ALDH2, CST3, EPO, F3, F5, GLP1R, HGF, ICAM1, IFNG, IGF1, IL18, ITGA2, PIK3CA, PIK3CB, PIK3CD, PIK3CG,
PLG, MAPK1, PTGS2, THBD, PLA2G15, ACSS2, ACCS, MALAT1, MIR126, MIR145, AKT1, APOB, CAT, EDN1, F2, FGB, HMOX1, LCN2, LEP, MT-CO2, PECAM1, SERPINF1, MAPK3, ADAM17, VCAM1,
MSC, FASTK, MYDGF, ACE2, EHMT1, PCSK9, MIR34A, MTCO2P12, ACACA, ADM, ADRB1, AHR, ALB, APOE, BAX, BDNF, CAD, COX8A, CYP2B6, EPHB2, F7, FABP4, GJA1, GSTT1, HFE,
HTR2A, ITGAM, ITGB3, NR3C2, MMP1, MPO, OLR1, PON1, PPARG, MAPK8, PTEN, SOD1, TFPI, TIMP1, TM7SF2, PLA2G7, HPSE, MMRN1, SIRT1, MIR22, MIR23A, MIAT, CDKN2B-AS1, ZGLP1, SERPINA3,
ABCA1, ADRB2, AGER, ANXA5, ARG1, BSG, TSPO, C4B, CASP1, CD34, CD36, CD40LG, CETP, CHRM3, CHRNA5, CCR5, CPOX, CRK, MAPK14, CSF3, CX3CR1, CYBB, DNASE1, FCGR3A, FCGR3B,
MTOR, GABPA, GATA4, GC, GJA4, GP1BA, CXCR3, GPT, GSTM1, GSTP1, GZMB, HBA1, HDC, NRG1, HMGCR, HSPA4, HSPA5, IGFBP1, CXCL8, ITGA2B, ITGAV, KCNH2, KLK1, LPL, LTA,
MMP10, MTHFD1, MYD88, NFE2L2, PAPPA, PGF, PLAU, PPIA, S100A9, ATXN1, CCL5, CXCL5, CX3CL1, SDC4, STAT3, TAC1, TBX5, PRDX2, TLR1, AIMP2, FGF23, APLN, KLF4, COX5A, LIPG,
GRAP2, BMS1, AHSA1, TXNIP, PPARGC1A, KCNQ1OT1, MLC1, RNF19A, POLDIP2, FGF21, HPGDS, GP6, UBAP1, TRPV2, GDE1, IL17D, TREM1, TUG1, MARCHF1, HAMP, CREBZF, NOX5, PDIK1L, TMTC3, IL27,
OR10A4, MIR134, MIR146A, MIR155, MIR208A, MIR210, MIR214, MIR30A, ZFAS1, MIR133B, MIR375, MIR483, MIR486-1, UCA1, C20orf181, ABO, ACHE, PARP1, ADRA2A, ADRA2B, ADRB3, ERGIC1, ANPEP, ANXA3, APCS,
APOBEC1, APOC3, FAS, FASLG, AQP4, ABCC6, SERPINC1, ATM, ATP12A, ATP4A, ATP5F1B, BAAT, BAK1, CCND1, BMI1, BMP7, BTK, C3, C4A, VPS51, CALML3, CAMP, CASP9, CASR, CAV1,
RUNX3, CD6, CD27, CD59, CD70, CDH2, CDK9, CDKN1C, CDKN2A, CEBPD, CEBPE, CHI3L1, CHRM2, CMA1, CCR7, COL1A1, COL5A2, COL11A2, CORT, CPB1, CPT1B, CPT2, CRH, CRIP1, CSE1L,
CSF2, CSRP1, CCN2, CTLA4, CTNNB1, CTNND1, CTRL, CTSG, CUX1, CYBA, CYP2C8, CYP2C9, CYP2D6, CYP2J2, CYP11B2, CYP19A1, DAB2, DGKA, DCC, DECR1, DHCR24, DIO1, DIO2, DMD, DPP4,
ATN1, DSG3, EDA, EFNA1, EGR1, ELAVL2, EMD, EREG, ESR1, ESR2, F2R, F8, F10, F13A1, ACSL1, PTK2B, FANCF, FBN1, FCGR1A, FCGR1BP, FGF1, FGF9, FOXM1, FOXO3, FLT1,
FPR1, FXN, GATA3, MSTN, GJA5, GLI3, GNB3, GOT2, GPR3, GPR19, CXCL1, CXCL2, GSR, GTF2H1, GZMA, HABP2, HK2, HLA-DOA, HLA-DQA1, HLA-DRB1, HMGA1, HSPD1, TNC, IFNGR2, IGF1R,
IGF2, IL4, IL5, IL7, IL11, IL16, ILK, INSRR, ITGAX, ITGB1, ITGB2, JAK2, JUN, KCNA5, KCNH1, KCNJ11, KCNQ1, KDR, KIF2A, KLK2, LAG3, LDLR, LGALS1, LGALS3BP, SH2D1A,
MAS1, MBL2, SMCP, MEFV, MIF, MMP14, MT1JP, MTNR1A, MYBL2, MYH6, MYL3, NFYB, NGF, NPY, NOTCH3, NPPB, NPR1, NRDC, NUCB2, OGG1, OSM, OXT, P2RX7, P2RY11, P4HB,
PAEP, PCBD1, PFN1, ABCB1, PIK3C2A, PKM, PLA2G1B, PLA2G2A, PON2, PPP1R1A, PRKAA1, PRKAA2, PRKAB1, PROC, PROS1, KLK7, PRTN3, PTGER3, PTK2, PTPN12, PYGB, MOK, RARRES2, RBP4, RELA,
RMRP, RNASE2, RYR2, S100A6, TSPAN31, CCL4, CCL21, CCL22, SDC1, SELENOP, SLC2A4, SLC3A1, SLC6A2, SLC6A4, SLC6A6, SLC7A1, SLC8A1, SLC9A1, SMARCA4, SMN1, SMN2, SOAT1, SOD2, SULT1E1, SYT1,
GCFC2, TERT, TGFBR1, TH, TIMP2, TMSB4X, CLEC3B, TNFAIP6, TP53, TRPC5, TTN, TWIST1, TNFSF4, TYR, UCP2, KDM6A, VIM, VIP, VLDLR, TRPV1, VTN, WNT11, XIST, ZNF174, ZMYM2,
ALMS1, NR4A3, HBHR, CDR3, USP9X, PLA2G6, TNFRSF10B, CREG1, PER2, SQSTM1, CPNE3, MBD2, SLC33A1, VAPA, MAPKAPK2, S1PR2, SLC22A6, KL, SLC22A8, GAL3ST1, BCAR1, AKAP12, SART3, HDAC9, ATG13,
PIEZO1, TOMM20, AKT3, BCL2L11, ABCC9, IL18BP, PDIA6, GDF11, CDK2AP2, STUB1, KLF2, PRMT5, TOMM40, ATG7, SLC35A1, GNLY, PDPN, POSTN, KHDRBS1, CELF1, TRAF3IP2, NES, C1QL1, UTS2, SUB1,
SDS, RIPK3, ESM1, PRSS23, RPP14, FSTL1, RASSF1, IRAK3, SIRT2, PHLPP2, MPRIP, STAB1, SIRT5, SEC14L2, PADI4, DDAH1, NUP62, PLXNB2, QPCT, HECTD1, POU2F3, POC1A, PAMR1, CLEC4E, EHF,
HAVCR1, FETUB, CACNG4, BBC3, IL37, TRBV30, TRBV12-3, TRBJ2-1, LAMTOR2, HOOK2, TBX21, IL22, TAS2R13, FOXP3, GAL, ADIPOR1, DCTN4, HSPA14, SLC25A37, TNFRSF12A, DTL, KLF13, SF3B6, SLCO1C1, TLR9,
NANS, GFOD1, EGLN1, NCAPG2, CASZ1, MOCOS, RCBTB1, PPP6R3, DRAM1, CHDH, SOX6, SLC30A6, USE1, ZC4H2, NKRF, PPAN, RETN, PNPLA2, VANGL2, NDRG2, TRIB3, NGB, CXCL16, CACNG6, HPSE2,
GAS5, XYLT2, IKZF5, GORASP1, WNK1, UBE2Z, DHX40, GSDMD, GSTCD, ADM2, NAA50, MAP1LC3B, TLR10, SOX7, FAM107B, FGFBP2, SPRTN, CAMKK1, SPZ1, ADO, UBE3B, MARCHF9, MUC16, AZIN2, GBP5,
APOA5, HSPA12B, PRAP1, LRRK2, SLCO6A1, NCOA7, IL34, LINC00342, PPM1L, ZNF791, IFNLR1, COPD, NEAT1, EMC10, BRINP3, GADL1, GOLGA6A, FMN1, GSTK1, NDUFS7, PEAR1, ENHO, LINC-PINT, RNF207, MIRLET7B,
MIRLET7I, MIR124-3, MIR132, MIR140, MIR142, MIR154, MIR17, MIR18A, MIR186, MIR191, MIR192, MIR199A1, MIR19A, MIR19B1, MIR206, MIR221, MIR24-1, MIR25, MIR26A1, MIR27A, MIR28, MIR29A, MIR29B1, MIR29B2, MIR30B,
MIR30C1, MIR30C2, MIR30D, MIR93, MIR98, MIR326, MIR328, MIR340, MIR361, MIR378A, MIR379, MIR423, BDNF-AS, MIR488, MIR494, NCF1, SNORA2C, PPAN-P2RY11, MIR532, MIR590, CCR2, PSS, SNHG8, MIR216B, MIR874,
HLP, TIMM23, MIR1915, MIR1291, MIR1303, MIR663B, MIR3149, TMX2-CTNND1, PGR-AS1, PANDAR, ERICD, CST12P, LINC02605, H3P8

UMLS: C0155626
